FOXA2 (forkhead box A2)
Homo sapiens, ChEA3 tissue library, breast

Content: genes co-expressed with the factor in samples of this tissue

Co-expressed genes (300):
COL13A1, MAP7D3, TMEM92, SPANXB1, FOSL1, ANKRD1, SNAPC1, ETV1, STAMBPL1, CDCA7L, HSD17B11, PGBD1, ACSL5, IGFBPL1, TOMM34, DNMBP, KLHL4, AC009237.16, F2RL1, ALG1L5P, NCEH1, XAGE1A, HMGA1, HPCAL1, MRPL14,
SLCO1B3, RPH3AL, NOL7, LRRC20, KRABD1, POC1A, ADSL, AXL, RNF8, ADORA2B, PPIL1, CTNNAL1, MRPL17, EXOSC9, CDH4, AC009237.17, AC009238.7, REXO2, HOXD1, NCAPG, HMSD, CDC42EP3, FANCE, DSN1, EEF1E1,
LAYN, SYDE1, TCEAL9, DDX10, C9orf40, TMEM156, PWP1, MEA1, EBNA1BP2, FOXQ1, IL1RAPL1, E2F7, CCRL2, KIFC3, CCNJL, FEZ2, PLAC8, EIF2S2, LYAR, EMP3, NOG, HJURP, XAGE1B, CDC42EP2, KHDRBS3,
RP1-186E20.1, IL11, ARHGEF28, METAP2, AP2S1, PIN4, FAM133A, CISD1, CFL2, PHF19, CWC15, RTRAF, SMURF2, UBASH3B, CLIC1, ACO1, ING2, GTSE1, NDUFAF2, NELFE, GPAT2, AC009238.8, KCTD14, TTC1, GPN3,
SUPT3H, ZNF804A, PHLDA1, CCN1, TUBA1C, BCL2L1, RPL7L1, SNHG33, PCNX4, BAG2, ARHGEF18, POLE2, EIF2B2, MUSK, KISS1, DBNDD2, MRPS10, TTL, MTCH1, EPHX4, EPDR1, RPP30, EIF6, FRMD5, KRTAP2-3,
BYSL, MAPK14, HYI, RPL36AL, TCF19, SPANXA1, SPANXA2, TYMS, NKIRAS1, NECTIN3, KIF2C, RPL13AP20, FZD2, FGFBP3, PELO, SH2B3, PAFAH1B2, EXT1, POLR3GL, FEN1, VIM, CAVIN3, CDC20, TRAM2, TBCC,
TMEM171, CHRNB1, CKLF, KIFC1, CDC37P1, CKAP2L, RP11-529A4.4, LRR1, TARS1, EIF3F, CENPQ, IKBIP, NAGS, MALSU1, MRPL52, SPANXC, RPSAP52, ASB1, CLGN, PPP2R5D, GTF2F2, PALM2AKAP2, EVI2A, PHLDA2, CDCA4,
DEK, BUB1, GLTP, OARD1, TOR4A, CORO1C, AC027612.6, CATSPERZ, GPANK1, S100A5, AP1M1, CHST11, GADD45GIP1, SHC3, ANTXR2, ADAM8, ERCC2, S100A6, BUB3, RP11-396M11.1, CHCHD1, EPHB2, SPDL1, ME3, BMP4,
PTTG1, CSNK2B, HMGB3P32, CLCN4, DNMT1, MRPS31, MARCHF4, SNRNP27, SLC17A9, CACNA2D4, SNRPC, CLSPN, UQCC5, CCNA2, HYLS1, MRPL2, MRGBP, RRM1, SRPK1, NUDC, MSN, RBPJ, MGAT2, IGFBP1, NT5E,
SLC37A4, ACTR8, MAMLD1, ZNF502, LPAR1, HRH1, CENPU, EIF5A2, DNTTIP1, TOMM6, SNRPB2, EPHA2, TRIM61, AURKB, CPNE8, UCHL3, EXOSC1, RPS26, CDCA8, DLGAP5, MED20, RGMB, LONRF3, SHISA3, PDHB,
PAQR3, MSRA, HBEGF, GEMIN7, ERCC6L, PGM5P4, CEP55, DTYMK, SPRY4, PLP2, SLC36A4, BCAT1, DUSP6, SERTAD2, PBDC1, NAP1L1, SNRPD1, NDC80, SMIM13, EVI5, GMNN, NGF, RAB40A, KGD4, DYNC1LI1,
IGFBP4, MND1, RNASEH2A, ORAI1, WBP4, CUTA, UBE2C, PTGDR2, OR5K2, DDX46, INPP1, RP11-560B16.5, RPL34, CALHM3, SKA3, C4orf46, BDNF, DIAPH3, SAP30, ELP6, KIF15, HABP4, DHX16, ENTR1P1, CCDC124
